Set: Mouse 101 Sst
Species: Mus musculus
Database: Enrichr library Allen Brain Atlas 10x scRNA 2021
Set type: marker genes of a cell type
Resource: https://portal.brain-map.org/

Up-regulated or higher (8):
Sh3kbp1, Tox2, Hs3st5, Lratd1, Fchsd2, Adamtsl1, Rps6ka5, Pou3f3

Down-regulated or lower (78):
Ablim1, Adcy2, Akt3, Ano3, Apba2, Arpp21, Asic2, Atp2b1, Brinp1, Cacna1e, Cacna2d1, Camk2a, Camk2b, Camkv, Celsr2, Clstn2, Ctxn1, Dlg4, Dlgap4, Dync1i1, Enox1, Entrep2, Fam135b, Fam81a, Fbxw7,
Fnbp1l, Frrs1l, Fry, Gabbr2, Gabrb1, Gpm6b, Gpr158, Hecw2, Kcnb2, Kcnip4, Kcnq1ot1, Kcnq5, Khdrbs3, Mad1l1, Mal2, Mast4, Mir9-2hg, Msra, Nol4, Ntrk3, Otud7a, Pcsk2, Pde1a, Pde4b, Pgm2l1,
Phactr1, Ppm1e, Prkcb, Rasgef1a, Rbfox3, Rgs7, Rit2, Rora, Rtf1, Septin3, Setbp1, Shank1, Sipa1l1, Gda, Slc4a10, Snca, Sobp, Spag5, Spock1, Stx1b, Svop, Syt7, Tcaf1, Tnik, Trim37,
Tubb4a, Unc79, Zfp609
